Set: pyrimidine nucleobase metabolic process
Species: Homo sapiens
Database: Harmonizome dataset GO Biological Process Annotations 2023
Description: The chemical reactions and pathways involving pyrimidine nucleobases, 1,3-diazine, organic nitrogenous bases. (Gene Ontology, GO_0006206)
Link: http://amigo.geneontology.org/amigo/term/GO_0006206
Set type: biological process
Association: gene-biological process associations from curated gene annotations
Measurement: association by literature curation

Genes (12):
ALDH6A1, DPYD, CTPS2, CDA, CTPS1, DPYSL4, DPYSL5, CRMP1, DPYSL3, DPYSL2, DPYS, UMPS
